# TG(22:4(7Z,10Z,13Z,16Z)/20:3(5Z,8Z,11Z)/20:5(5Z,8Z,11Z,14Z,17Z))

Organism: Homo sapiens
Source: Harmonizome dataset HMDB Metabolites of Enzymes
Set type: metabolite
Association: protein-metabolite associations by manual literature curation
Measurement: association by literature curation

Genes (34):
APOA1 APOA4 APOA5 APOB APOC3 APOE CD36 CEL CES1 CETP CPT1A CPT1B CPT2 DGAT1 DGAT2 LIPA LIPC LIPE LIPF LIPG LPL MGLL MOGAT1 MOGAT2 MOGAT3
MTTP P4HB PLB1 PNLIP PNLIPRP1 PNLIPRP2 PNPLA3 PNPLA4 SLC27A1

Link: http://www.hmdb.ca/metabolites/HMDB54753
